Disease: developmental delay with variable cardiac and renal congenital anomalies and dysmorphic facies
Species: Caenorhabditis elegans
Database: Alliance of Genome Resources disease annotations
Description: An autosomal recessive intellectual developmental disorder characterized by congenital anomalies that mainly affect the cardiac and/or renal systems, dysmorphic craniofacial features apparent from birth, and mild to moderate neurodevelopmental delay, usually with hypotonia, delayed walking, impaired intellectual development, and poor speech acquisition, that has material basis in homozygous mutation in the PAN2 gene on chromosome 12q13.
Identifier: DOID:0070712
Synonyms: DEDCRF; DEVELOPMENTAL DELAY WITH VARIABLE CARDIAC AND RENAL CONGENITAL ANOMALIES AND DYSMORPHIC FACIES
Parent terms: is a autosomal recessive intellectual developmental disorder
Evidence codes: IEA electronic annotation

Associated genes (1):
- panl-2 (PolyA-specific ribonuclease subunit panl-2): implicated via orthology, IEA based on PAN2 (Hsa)
